# MAFK

Organism: Homo sapiens
Source: Harmonizome dataset JASPAR Predicted Human Transcription Factor Targets 2025
Set type: transcription factor
Association: target gene-transcription factor associations predicted using known transcription factor binding site motifs
Measurement: association by computational motif search

v-maf avian musculoaponeurotic fibrosarcoma oncogene homolog K. The developmentally regulated expression of the globin genes depends on upstream regulatory elements termed locus control regions (LCRs). LCRs are associated with powerful enhancer activity that is mediated by the transcription factor NFE2 (nuclear factor erythroid-2). NFE2 recognition sites are also present in the gene promoters of 2 heme biosynthetic enzymes, porphobilinogen deaminase (PBGD; MIM 609806) and ferrochelatase (FECH; MIM 612386). NFE2 DNA-binding activity consists of a heterodimer containing an 18-kD Maf protein (MafF, MafG (MIM 602020), or MafK) and p45 (MIM 601490). Both subunits are members of the activator protein-1 superfamily of basic leucine zipper (bZIP) proteins (see MIM 165160). Maf homodimers suppress transcription at NFE2 sites.[supplied by OMIM, Nov 2008] (NCBI Entrez Gene Database, 7975)

Genes (2500):
H4C15, H3C7, CDH15, CT45A8, LILRA6, OPN1MW3, P4HA3, TP53INP2, POTEF, RNASE1, TBC1D3G, MS4A5, BTBD19, LRRC10, IL9R, CST4, RDH13, CT45A7, CHGA, DPEP3, COX6B2, IFI35, H2AC11, IQCF1, MFAP2,
DUT-AS1, FAM25G, CD70, TBC1D28, ZNF185, DUSP13B, NOL6, FXYD2, RNF141, RIMBP2, DVL2, LGALS9C, PGA3, HMCES, NLRP3, NSFL1C, CYP4F11, PLAGL1, COX19, AZIN2, AFDN, PITRM1, SFTPA1, TIMP4, ITGAE,
ABCA13, MAB21L4, AADAT, TNNI3, TRIM6-TRIM34, TRIM5, OR56A3, NANOS3, ZNF486, DYNLT4, RRP1B, TRPV3, RTN4, DEFB4A, ACD, CDK10, CSTB, H2BC4, OR4F17, PLAAT1, VPS37B, ASCL5, TBC1D3E, PSMA4, MGST2,
SPSB2, DOCK9, CD22, ZG16, ODAPH, THOC6, FARP1, CYP3A7-CYP3A51P, HDX, CYGB, CSF1R, NTNG2, KRTAP5-2, HLA-E, FUT2, CSDC2, CD300E, MX2, PIKFYVE, SCGB3A2, OR9A4, ERCC6, MAGEA2, TEDC1, WDR90,
P2RY8, TRPM1, LMNB2, TEKT5, ZNF485, SPATC1, NPIPA2, BAIAP2L2, PDZK1IP1, UBIAD1, GNG7, PNKD, ZSCAN1, NBPF10, LILRB4, IL10, TRIP6, CST2, CDC45, NANOS1, APOC3, LRRC71, LGALS7B, PGAP1, CLN8,
NPIPB2, PSMB11, DTD1, ZBTB47, LCN9, KYAT1, CXXC1, POFUT2, NAA80, MPZ, CAPN2, CT45A10, CFAP107, LCE2B, NPPC, MPG, GDF15, MMP26, TMEM254, IL1RN, TAF11L2, LLGL1, SEC14L1, DDX60, GZMB,
MRPS35, SEPHS2, AIRE, TMEM102, GSDMB, NTN3, RCAN2, TAF11L14, IFNL3, CXCR5, GNA12, ZNF429, NLRP6, SDF2L1, BECN1, BRD1, ADRM1, PRSS37, TTF2, PDE8B, WFDC12, THOC3, OR52B2, CD163L1, ZNF280A,
NRIP2, SERPINA9, ARL17B, ARHGAP19, H2AC19, DSPP, TUBB3, GNPDA1, ZNF821, COASY, SLC36A2, PSG8, NPIPB15, GPHRA, SFTPA2, MRC1, ZNF440, CMPK1, BAZ2A, BATF2, CCDC160, TCTN1, STT3A, POLR2J3, FKBP5,
DAND5, TRAPPC1, CNTROB, FAAP20, TTLL10, TBC1D26, XAGE1A, ANAPC15, LRIG3, SOX30, IGSF22, SLC47A2, PADI4, RAB43, PRMT1, TACO1, LILRB5, GRAMD4, SCGB1A1, ZNF165, CCDC186, CCDC9, IFITM3, TBC1D3K, LIPE,
IVL, TNFRSF10D, PIRT, AOPEP, MRLN, FPR2, ZNF257, CD68, CHRNB4, ZNF138, PRDX2, THSD8, MC5R, DST, PPY, DUSP13A, RPS3A, PLTP, TYK2, CD79A, OR10H1, KLC4, OR1J1, APOBEC3C, CHI3L1,
MRC2, PTPN6, LTB, CTRL, C8B, ITGB1, SPMAP2, PLEKHG5, NFKBIL1, SAMD4B, GMFG, SLC22A7, PCDHGC5, ART3, BTNL3, CLEC19A, MT1B, LRIF1, SP7, BLOC1S2, NLRP2B, CTAGE8, STAB2, NAP1L2, LRRC74B,
APOBEC1, TMEM120A, TRMU, GALNT18, EBNA1BP2, PGA4, PGA5, GLIS3, TBC1D3I, VMA21, NR3C1, TEX51, OR5BS1, CA14, SRXN1, OR2B11, GBP6, SMIM41, CYP2R1, ITM2B, KIF22, ANKRD65, MEPE, NDUFAF3, ELK4,
SCYGR1, NKIRAS2, VCY, EIF2B3, USP1, SLC25A15, CHURC1-FNTB, DGCR6L, NRROS, PIGX, NOTCH2NLB, MILR1, EBLN1, DEGS2, CCL2, PDE2A, BCDIN3D, TBX22, MYH16, ANXA6, RAD51, ARHGAP33, FGD5, CFAP141, S1PR2,
SAMD11, AQP2, DENND6A, PBDC1, CNPY2, ATRN, SCN2B, SLURP2, HARS1, TAGLN2, ACVRL1, CEP295, HMGCS2, ATP1A4, ROBO1, CENPC, CCDC134, DEFB119, FCRL6, AURKAIP1, CCDC89, KLHL38, CCDC122, MINDY4, EIF5AL1,
HYAL3, SNX29, CFAP73, DDO, STRIT1, STH, LGALS12, FREY1, BEST4, APOL2, GPX2, STON1-GTF2A1L, GAL3ST3, XPNPEP2, PTGIR, IFT88, EPX, CERS1, CAMKK2, NPPA, FANCD2OS, SMIM47, AMZ1, CDH17, RASSF6,
APBA3, BPIFA1, PCBP3, GRK1, ENPEP, ITIH5, EPOR, IDH3B, PIDD1, CGB8, MTMR4, S100A7, TEKT4, PSMC5, FBXO30, GCNT3, PXDNL, CLIP2, ZFP37, FBXL15, CASP14, NDST1, ADAT1, SLC35F6, CENPA,
ZNF782, SSPN, LAMC2, NXF1, ZNF197, PRSS51, ATF7IP2, PTPN23, CBY3, CD200R1, NR1H3, TREH, CIROP, PDE7B, TOR3A, BABAM1, LRRC72, EIF3G, PHF10, CCNI2, CRIP2, GHDC, SLIT3, GOLGA8K, PMPCB,
ZNF516, SNTN, TRPM2, WFDC5, MCTS2, RUFY4, SNX1, TMEM272, PRPF38A, SPATA31D4, SPATA31D3, ZNF735, CSNK1G3, DDX18, PRMT8, S100A9, ZNF280C, AARS2, LYPD1, PRKCSH, SAA2, FAM110D, ANKRD37, RABIF, NABP1,
NPM1, GJD2, GOLT1A, MICALL1, FAM171A2, ARHGEF16, ZNF32, MEGF8, SOWAHC, RNASE7, TMED7-TICAM2, OR2V1, ACSBG1, CPAMD8, KLHL36, MRTO4, POC5, EFCAB13, MRPL13, ZNF229, BOK, OR11H6, INPP5B, CIAO2A, ARMH2,
NLRP2, MRPS15, KCNJ9, MTFR1L, BRIP1, UGT8, ZNF823, ENTHD1, CIMAP1C, IFNA6, PRKD1, TP53AIP1, BMS1, PDGFRB, IGFL1, ATP1A3, LY9, TRMT61B, TMEM204, SPTLC3, ZNF479, SLC25A6, MIA, GALR3, LIMS1,
KPRP, RFFL, SLC61A1, ZNF441, LIPG, ESR1, KRTAP2-2, LARP4, PCMT1, CES4A, COQ4, PRPF38B, PCDH17, LILRA5, MRPL35, CELA2A, LENEP, RPL23, PRR13, RBM14-RBM4, GABPB2, APOBEC3H, BBS5, SPDYE1, ZNF282,
SLC25A41, ZNF90, KCNMB4, TPST2, MED28, SLC28A1, BHLHA9, MPP2, APOC4, IKZF4, SIRAL2, TMEM265, IL13RA2, STYX, PLSCR3, MEI1, PGLYRP1, TMEM184A, LGALS9, CADPS, MTMR14, IL1R2, NUP214, DIP2B, OR2T8,
PTCH2, IL11, RAB36, TMEM213, PLIN4, LARP6, EXTL1, NLRX1, LRATD1, INF2, MUC17, VMP1, CAND2, CFAP410, CNDP1, NTRK1, EIF4EBP3, ARMC5, ATP6V0E1, VPS72, ZNF738, SEC14L3, RPN1, APOBEC3G, STRA6,
TTPAL, SGK3, SLC22A11, TRAPPC6A, GABRA2, GPR15LG, SLC52A3, LORICRIN, OR14A2, BPNT2, THTPA, SMARCAD1, SFTPB, KIF3B, INTS3, SPTBN4, KRTAP10-12, HRCT1, KRT36, RELA, TMEM109, KIF21A, MXD3, ARRDC5, ZNF534,
INO80B, BCR, KRTAP10-11, GASK1A, ANKAR, GRIN3B, LAMC1, DDX1, TMPRSS13, ABCC1, SIGLEC7, S1PR4, RND3, LY6K, CYP4F3, CD36, DUSP12, ANKRD54, CCDC74B, TEX13C, PTP4A2, CSF1, KCTD9, PLAC9, ALOXE3,
TMPRSS6, RBMX2, PDE4C, LCNL1, C1RL, ATAD3C, OR8S1, NPIPA5, MOGAT1, OR1M1, NHERF2, LDHA, UBA52, C5, ZNF493, HSPA6, DPCD, ASB1, CCDC144A, DRICH1, LRRC10B, TOR1B, KCTD2, SULT1A3, NECTIN4,
CELA2B, FOSL1, TMEM223, SH2D1B, FAM209B, AQP10, NEFL, UNC13D, VPS41, ATAD5, LY6L, NLGN3, HERC2, TRIOBP, RNF212B, XKR8, HUWE1, XCR1, LCMT1, ISOC2, ZXDB, CDA, MRGPRE, YIF1B, RAP1GAP2,
RRM1, ATP7B, DAAM2-AS1, DEFB103B, KDM4C, RFPL1, DNAH8, LRRC43, SIKE1, VAV1, RHOD, COQ6, PLEKHA4, LMO7, ZNF727, ERP29, IL36B, SCRG1, MUC2, TRNP1, TUBA3D, AFF4, ZNF474, ZNF475, GK5,
ETAA1, EIF2A, LCE2C, EMC4, PPP3CA, FARSA, CLDN6, NPIPA8, C5AR1, S100A2, PVR, LCN10, RNASE12, PTRH2, LY6G6F, NPS, SLC17A2, ARHGEF19, ADCY4, SOS1, TAF1A, ARIH2, LGALS8, AMN, ITM2C,
TRIM22, PRLH, RGPD2, GINS3, TMC6, BPIFC, LASP1NB, FOXK2, CD40, ATAD1, ETV2, ALDH3A1, KLHL24, DPYSL3, TMEM138, BBS2, CLCN6, MTHFR, ST3GAL4, KCTD18, TRIM69, S100Z, MATCAP2, PTMS, CST7,
SPEGNB, NR2C2AP, GZF1, CLIC3, ZNF114, IP6K2, NCOA3, SLC38A10, RNF7, AKR1B10, LSM10, PFN1, ZNF155, DTX2, CDK9, OR51D1, PTH1R, ATAD2, LYL1, TMEM170A, RPL3, ZNF93, CTAGE6, MAP4K2, OR7G1,
HESX1, POU5F1B, RGS9BP, MYOZ1, ABHD2, TMEM135, LSP1, MUC22, ASCL2, KIF19, KDM4B, GCM2, TAF11L7, TAF11L4, GTF2IRD1, GALNTL5, ZNF212, C2CD4A, ASCC1, ATF4, LTC4S, CHEK2, INKA1, CRLF3, CLEC17A,
HORMAD1, KIF26B, TBC1D17, PAEP, SLC7A11, PRTN3, MRPS7, PITHD1, FAM236C, TTC19, ZSWIM7, CTSA, IFNA8, HERPUD1, OPCML, MT3, KAZN, PLCB4, ROPN1L, MGLL, QTRT1, MPV17, GLS2, GARIN2, SLC44A2,
UCN2, RLN2, CSDE1, DCAF10, ARHGEF26, SRFBP1, ANKRD62, RAB1A, NALF2, LMF2, ZNF260, CAPN3, KLHDC1, WBP2NL, MUCL3, SCART1, HID1, ACTL8, ARPC4-TTLL3, ZNF736, MSANTD3, SYCP2, VPS11, CCDC63, TAF11L3,
ECRG4, LRRC8A, MRPS23, TRPV1, CWC27, TH, CNPPD1, AGRP, RNASE10, B3GNT2, ACOT9, ZDHHC18, HLA-DRB3, HMHB1, PYDC1, ZNF562, GP6, CCNB3, MIMS1, RNMT, QRFP, BOLA2B, SCRT1, IL17B, KLKB1,
REG3G, UBE2M, BCAS1, ZNRF2, DNMT1, TAF11L13, ANKRD2, FKBP3, TNFSF11, FAM193A, CAV2, ZNF442, ZNF66, TOMM7, ACRV1, HEG1, JADE1, CD300LF, SPACA6, TMEM175, DDTL, TP53BP2, TMEM200C, TADA2B, MMP1,
SCGB2A2, TERF2, DIPK2B, EVPLL, AKAP10, ATP6V1G1, KCNH8, OBP2A, GPHA2, SPG11, SBK2, JAK3, RNLS, TAPBPL, CTNNA1, BIN3, MGMT, DGKK, DPH3, OXNAD1, MEGF6, NUP35, TMEM221, KDELR2, TRABD,
NASP, CRY1, CSF2RB, CT45A5, ATP5PF, BLOC1S3, HELT, FOXO6, EGFL7, HLA-DMB, SCYGR6, CERS6, CPXM1, TIMELESS, MOGAT2, TMPRSS7, PDF, ENPP7, LAMB1, WSB1, CHI3L2, LCE2D, LCP2, LAPTM5, PFDN6,
TTC4, NUFIP1, GPALPP1, ANKRD40CL, SSBP3, CSAD, ZNF740, DPYSL5, AIMP1, HSPB1, NDUFC1, SLC4A1, SPDYC, STOML1, PML, SP8, GOLGA8B, PILRA, NIM1K, ANKRD30BL, OTULIN, PGLYRP4, SPEM3, C1QTNF5, PRKAB1,
LSM3, NAT16, THSD7B, MMACHC, TCF7, BGLAP, MYO1E, APOL4, B4GALT2, GSTO2, CTAGE1, CATSPERQ, HDAC8, FAM162B, ZSCAN22, SLC48A1, IL36G, OAS3, TMEM54, ADGRE5, MARCHF1, CDCA3, BLK, SLAMF9, CCDC22,
USP45, ZNF646, ZNF668, RGS2, DSCAML1, PPP1R12C, GRAMD1C, PPDPFL, CDC14A, CBARP, TUBA3C, PLAAT2, PSORS1C1, TLCD2, TMEM59, LILRA4, TLR8, FMC1-LUC7L2, OR56A4, DCAF12L1, RNASEH2A, RTP2, BCL2A1, PGAM4, ZCCHC18,
IFITM10, HPCA, CSF3R, PNPLA6, RTL3, AARD, SPRTN, DDX56, KCTD17, CTSH, FUT7, RTF1, TMEM87B, CD244, ZNF696, RPL22, CLDN1, CLDN16, RGL3, SLC16A12, RPS6KL1, PLGRKT, HNRNPA1L3, GIPR, SMIM39,
NRK, ZNF112, CYP4F2, PAPOLG, ANKRD20A1, PRB4, CCDC187, CAVIN3, TMEM132B, CAMK2N2, GET3, DCAF12L2, SIGMAR1, ADAM18, NAIF1, ORMDL3, NBPF20, NBPF15, CXCL10, HDGFL3, BRINP2, MFN1, ERCC1, NDUFB9, ARFGEF3,
XYLB, RET, MAGED4, TPBGL, OPN4, HAP1, FSTL4, UBL4A, STAC3, IL20, SPINT4, MAGEA3, CSAG1, CGB3, LSM14A, RBBP5, MAPRE2, NOXO1, CCDC87, SOX10, CCS, LINC02268, H2BK1, TAF11L11, USHBP1,
IKBKE, KDF1, H2AC1, ICAM1, ALPP, NUPR2, LRRC3B, MYOCOS, FKBP1A, RNF139, OR52A1, SELENOS, HELZ2, UCK1, SOX7, GOLGA8R, GOLGA8O, RBBP8NL, AMOTL1, FRG2C, FBXO3, SOX8, LMF1, SYNE2, BUD13,
ATXN1L, C1QL1, VWA8, HSPB3, ECSIT, SUSD2, BICDL2, DIDO1, QTRT2, FYCO1, CHMP5, PLEKHG4, ERVFRD-1, ZZEF1, LYZL1, CST5, FAM237B, ZBTB6, LUZP1, LIMS3, GNB3, AGTPBP1, AHSA1, VIPAS39, ITGB6,
OR52B6, SLC2A1, CIMIP2A, SLC25A26, SNRPD3, GUCD1, SLC4A8, CLDN9, FYB2, BTBD1, CMTM5, KRT35, RRM2B, MAGEA11, CD7, ALOX12B, SHFL, GRAP, FUT6, ZNF718, RFK, AK2, GSTZ1, SPATA31D1, RASGRF1,
POLR3A, CASP5, QSOX1, SLC25A37, NUFIP2, PICK1, IL4R, CDH5, BANP, HCRT, TMEM116, CLVS1, CNGA3, FXYD6-FXYD2, INSRR, NRAS, CCDC80, APOBEC3B, SMARCA2, PRKD3, CHID1, OR6K6, ULK3, CCDC149, RPL34,
TACSTD2, PSMB5, SLC26A1, POLK, ZGLP1, MAP6, AIPL1, OR5AU1, EMC1, KCNG1, GPRIN1, VWA5B1, PGGT1B, TGM2, CAMKV, RPL22L1, VWA1, KDM8, NEK10, STON1, SLU7, PTTG1, XPC, DENND4C, ETFB,
GPC3, EPS8L1, ZC3H12A, LY6S, TNS4, SLC36A3, ACCSL, LASP1, MKKS, PLD4, LINGO4, NKX6-3, CRIPTO3, FOS, LAX1, PROM1, TMEM205, ZNF473, VRK3, GAS2L1, TMEM144, ERCC4, OTOP2, RRP8, ILK,
TNFSF15, PDGFRL, RBL1, INSM2, ZNF134, ONECUT3, LTA, SIRT2, ZNF587B, KIF11, IDE, SRMS, FNDC11, BLCAP, OR4F15, EDDM3B, DHX58, LGALS3, ADGRV1, HCRTR1, ADAM12, GGA3, ZNF547, FERMT3, SPHK2,
RPL18, EVI2B, GAREM1, GUCA1ANB-GUCA1A, SEC16B, SMIM29, WFDC10A, IGSF11, TEX55, HEPN1, DOCK10, UMOD, CTCF, NOCT, TBXT, DESI2, SAA2-SAA4, ACKR1, ATP1B4, TOX4, ZBTB22, HTATIP2, TMEM239, TFAM, MXD1,
CD5, APP, MED19, YARS1, AMER1, SEMA4C, KIF1A, MMP11, ZNF716, PHLDA3, SLC28A2, TAMALIN, HNRNPA1L2, PSD4, MANBAL, GPR3, MCRIP2, CYP20A1, ELOF1, CNN1, SAR1B, TPPP2, FHOD1, SEPTIN10, ADIG,
SLPI, PHGDH, APBB1, KRTAP12-4, MYOZ3, FAM167A, NEU2, ICOS, MYC, INPP5K, VSIR, ERLN, GPR87, BDKRB2, MS4A13, DRAP1, SSH2, KCNK6, AGBL5, NDRG3, IFT27, BPIFB2, MRPS34, CENATAC, NEURL1B,
SPINK4, PDCD1LG2, SHOX, PCDHB7, S100A14, TRPM5, KCNQ1, GIMAP4, MAGEB3, DPH6, MAPDA, COX10, ABCB6, TCP11, OPLAH, MPHOSPH6, MUC5B, C1QTNF3, GPKOW, LRP5, TAC4, ZNF808, RNF123, BMP4, CLCF1,
MS4A3, SGTA, DLK2, MOGAT3, SPADH, ACAD10, ETS2, PLEKHB2, ARIH1, NECTIN2, AWAT2, ACAN, PDE3A, PSMA6, GPNMB, IL2RB, UGT1A5, NDUFS2, FAM180A, NDUFV1, SMIM32, CNBD1, FAM234B, KCNE4, IGSF5,
NFKBIE, SPRR4, TBL1XR1, CRACR2A, CES1, SOD3, GRINA, CAP1, MRM1, CNDP2, NR1I3, DNPEP, STK4, TMEM252, ZNF761, IL18, DHRS2, ITM2A, CD300LB, PEMT, NMUR2, TMA16, HEXA, CPLX2, OR3A1,
PEX11B, KRTAP5-7, CCDC191, YEATS4, TMEM119, TPM4, MTARC1, CHADL, RAD17, DCBLD1, FKBP15, SLC31A1, CD209, MARCHF11, SMCP, MAGEA1, ESM1, PAQR6, RGPD5, RNF133, UVRAG, TRIM49D2, RNF182, TNNT3, H2BC15,
COA6, SF3B1, ERN1, ABHD16A, PTPN18, PPAN-P2RY11, IFNA5, TRIM43B, NECAB3, GGT6, NTM, SPATA31A5, INKA2, SOCS4, STATH, ZNF211, SET, SLC3A1, SPSB1, ZNF714, SPDYE2B, NUP43, GPR148, MAFG, CAPN7,
KRTAP15-1, PNPLA2, SNX10, RGN, ARAP3, SPDYE2, ARHGAP24, NDUFAF1, PNRC2, TPSG1, BNIPL, MYL7, SNRPD2, TCEAL6, FBXL2, SEMA6C, NUTM2F, DHODH, CRK, AMPD3, BRWD1, AZU1, OAF, CACNA1D, ZNF793,
GPD1L, ISCU, TTC12, TALDO1, OR52E5, USP38, HOMEZ, MUC3B, ZSCAN5B, RBM6, ARL4D, DPP7, GPAT4, RAD54L, STK11, CRB3, FAM234A, NOP2, RPS11, UBA2, MSL3B, PLA2G2E, TMED10, FPGS, SDCBP2,
ACP5, HGD, GBP7, CRYBA2, TMEM86A, MICALL2, CCDC12, RAB5IF, CLSTN3, PLEKHF2, DEFA5, KSR1, GUK1, KLRF2, SELENOK, PPP2R5D, MIPOL1, CRYGN, LY96, HM13, GPR107, TOX2, TANK, PRAP1, RBM15,
FGF5, SEC24A, POLR2L, DROSHA, MTA2, CHAMP1, MAPK14, UHRF1, BEND6, APOC1, CORO1A, PNLIPRP2, TRUB2, ZAP70, ATP6V1F, KLHL3, TMEM92, CCDC74A, FOLR2, NODAL, CDC42SE1, RPA4, HSPA9, WWOX, SLC51B,
SYNGR2, PTPN1, TPH1, CCDC73, TSGA10IP, CCL26, METTL6, AIFM2, SH3D19, FHIP1A, OLFM1, SPAG17, BANF2, REELD1, TNFSF14, HIF1A, NWD1, TIMM22, TMT1B, LY6D, POLE2, VASN, TIPRL, LHX5, LENG8,
PROSER3, HSPB6, TAF1L, SLC25A18, TPM3, FGL2, TOM1, SLC13A4, DENND1C, GNL3, P2RX5, BPIFB4, TACC1, TUBGCP5, CC2D1B, GRM6, KRTAP10-2, PLPP5, SNRNP35, PNPLA1, HOXC8, CATSPERG, SLC66A3, PPP1R27, RPSA2,
TM2D3, TSC22D4, TXN2, GUCY2C, TUBA4B, ANXA9, FCRLB, PFKFB4, NUDT10, UNC45B, OOSP4B, ATAD3B, PIWIL3, TMEM91, DND1, ACY3, CATSPERZ, MRAP, NELFCD, CPA4, ISG15, IGFBPL1, ANKRD33, NLRP4, MAP3K7CL,
BUB1B-PAK6, GDF2, GSTT2, IYD, SGSM1, GCC1, ALKBH7, IL32, PLA2G6, MIGA2, CYB5B, LMO2, GLOD5, TMEM63C, NT5DC4, MTMR6, FYB1, MCTS1, PVALB, MAP4K5, PLOD1, CACTIN, SMIM40, SLC5A2, JKAMP,
L3HYPDH, IGFALS, MMP9, CX3CR1, ANP32E, MPZL2, ZNF862, FBXW9, MVD, LILRB2, SPRYD4, REDIC1, NPIPA3, ZNF253, RGS3, POLR1H, SMIM5, HAND2, NLRC3, CNTRL, CPNE3, JUN, ZNF142, ABCC11, TUBG1,
MYCBPAP, CDK5RAP3, TDO2, PLPPR2, ASPSCR1, ZNF628, RSPH6A, AQP7, FBLN1, ABRAXAS2, ADSL, CLIC2, ETHE1, OR10P1, XAGE2, MIER1, DNAI4, PRSS27, TSPEAR, FERD3L, LPP, KY, RIPK3, RAB25, PRSS16,
SMCO2, EMILIN1, RGPD8, FCN1, RNF151, CMTM4, CAB39, KRT34, DEFB115, SLC15A1, SGO2, CCL7, MT2A, FCGRT, PANO1, AHNAK, PQBP1, ERICH4, WDR64, ZNF792, SLC1A6, NXPE1, SULT1A4, FSCN3, YME1L1,
BCL2L12, ARHGAP27, CFAP36, ZNF362, ERVH48-1, CNGB1, SLC22A12, PDCD6, GSTM3, PCNX4, GATB, ELF5, RESP18, ANLN, CD19, HSD17B14, HTR3A, TAF11L6, PRAMEF15, VN1R2, LMTK2, ATP5F1D, PSMD12, PHF23, ATP6V1E1,
TAOK3, AGMAT, SELENOW, DEGS1, LYG1, GTF2I, RRAGC, ARFGAP3, MLPH, HSCB, LYPD3, NSDHL, NFATC2IP, PROM2, OR6A2, NDUFA9, AKAP3, ZNF70, ANGPTL8, SHISAL1, SQOR, CFAP77, GRIFIN, TCN2, PES1,
ARHGEF15, SLC16A5, USP42, COX14, NEXMIF, CD93, FAM78B, ATP6V0D1, CRBN, APH1B, URAD, PRICKLE1, MDM2, PATE4, ADO, APBA2, ZNF285, KRT9, STMN2, TMEM41A, DRC1, CCDC78, RSPH3, GPR137, POLR2J2,
POLR2J, CNOT6, NAPSA, PLEK, MORC3, KCNN4, ABCA5, MUS81, CDCP1, ECI1, ZNF490, EYA1, AOC3, HAVCR1, CDK15, NAV1, NUDC, GPATCH3, MRPL45, CHRNA9, CLU, ELP3, CBR3, FCGR2A, NDUFB2,
IGFBP2, LHFPL3, CFAP45, COA7, SERPINA6, AGBL4, ELAVL4, DTX1, CREB3L4, CLDN11, PAG1, ARHGEF39, LPA, SCG3, SLC49A4, PLCH2, OR8H3, S100A5, S100A11, DNAJB13, PLXNB3, PRSS54, PIR, MITD1, MRPL30,
KLK6, METTL22, CD1B, FXR2, BCL3, LMOD2, LARGE2, HDAC11, CHD9NB, FER, CCL21, NAE1, SLC25A44, RBM5, HOXD11, NRBP1, PNMA8B, IL34, MED7, A2ML1, CACNA1E, EEF1A1, ARMC7, PSAT1, ANKRD39,
ANKRD23, DENND2A, CEP85, PEX39, ZFHX2, SLMAP, SLC46A3, ATAD3A, RGPD1, TPRX2, APOF, XRCC3, CAVIN1, MYO3B, ACKR5, GABRB2, HCFC1R1, NUP153, NIPSNAP1, SPPL2A, EGR4, JMJD7, JMJD7-PLA2G4B, GALC, GOLGA6L22,
GOLGA6L25, SIGLEC10, MRGPRD, SLC25A10, PFKFB2, DDX60L, IFIT1, ZFYVE19, KHDRBS3, SAXO5, SMIM20, TRIM28, CEACAM21, RPS19BP1, FAM3D, PPIP5K2, GIN1, TUFT1, CNRIP1, PLEKHN1, MYO16, STK25, HSD17B2, TMEM191C, DPRX,
BABAM2, FAM86B2, FAM86B1, NEDD8, NEDD8-MDP1, KIF1C-AS1, LRRC8E, MCM7, ADAMTSL4, KRTAP6-2, ZNF107, AADAC, TBC1D3, ADAD2, WBP2, CD99L2, EP400, SPEM1, CD84, SAC3D1, SLC71A2, CDS2, SPEM2, PLEKHG6, IMPA2,
MYO5A, GDNF, RHCE, ASL, ARPC5L, RPL35, CASC3, MYOM3, DAW1, AKAP4, GALM, PGK2, PNLIPRP3, TEX44, ANAPC2, HSPBP1, RND2, VAT1, LZTS3, ATF7IP, MEA1, SLCO6A1, SERPING1, CYP3A4, ZNF22,
DPPA4, MRAS, CCNI, DYM, SPDEF, AGAP6, WDR45, PLCG2, TRAF1, RINT1, PRX, TAMM41, MRPL33, TMIGD3, HOOK1, CLCN1, RELB, STN1, CLDND1, PRMT3, ROBO4, GPATCH4, DNAJC7, STARD3, METAP2,
ACOT1, PRRT1B, MORN1, KRT38, MYLK2, IDH1, PHLDB3, P4HB, MAOA, CCL25, LCE1E, SLFN14, POLE3, CYB5A, MBD3L2, SACK1G, PACRGL, HMG20B, PIK3C2A, NUCB2, DELE1, SAPCD1, BRD3OS, F2RL2, RNASEL,
EIF3J, KRT18, ZNF574, ARHGEF2, BZW1, CEP126, RNF225, BORCS5, GML, RANBP2, DDX39A, SLC7A4, AMMECR1, GNG5B, LDB2, GCSH, CCDC174, PDLIM7, UFD1, RUSC2, PLEKHM2, PLP1, OPA3, PDE6B, ETS1,
ADAMTS12, RAB4A, GPR33, NPAS1, EZH1, SLC35F3, RGPD4, ERGIC1, HMGB2, LETM2, RAP2C, APOBEC2, PIGN, TBXA2R, OR14L1, SYNGR3, OR52B4, FDX2, MYO7A, CLN6, CARD16, GAD2, NTAQ1, GPBAR1, PRR16,
ZNF83, FRG2B, FRG2, XRCC2, SLC45A4, VCP, ANGEL1, RLN1, UGT2B17, ANAPC7, ITPKC, SMCO4, PARVB, SNX13, SST, CDCA8, ZFAND3, MAPKAPK2, CCDC188, SLFNL1, KPNA1, ST18, CCDC121, MEDAG, ATG16L2,
BCOR, NPRL2, OTX1, HORMAD2, NDUFA2, KLHDC7A, ATL1, COMMD4, NBPF14, DDX4, FUCA2, CADPS2, ANTKMT, NEUROG2, ARSF, ZNF783, AVPR2, KBTBD7, KBTBD6, SLC25A19, RPH3A, AMFR, KBTBD12, SLC6A18, GRAPL,
ECHDC2, PIGO, FZD9, SFXN3, PRIM1, TJP2, CGB1, SPNS1, SCRN3, CIRSR, TRPS1, TYW2, COQ2, SDR42E2, NT5DC1, NFE2L1, SPON1, ICAM3, MYBPC3, TADA1, SMC3, FAM13B, TOMM22, NFILZ, GLRX2,
PRSS55, P2RY2, ANXA1, TNF, COLEC11, TRIM64C, POLR1B, IRF2BP2, KLHL31, ZUP1, TAF1B, GNB5, DDX46, OR5T1, GPR62, HNF1A, AGFG1, GSKIP, ATG2B, RNF114, NPIPB9, CTNNBIP1, MYL11, ARMCX5-GPRASP2, KCNS1,
FIGNL1, COL9A3, SH2D1A, SPOUT1, EZHIP, IFT81, SPATA22, STRADB, TNP1, ATP2A3, ZFP91, LPXN, ADH1A, PRPF19, FAM241B, CTAGE9, IMPA1, FLNC, DDX42, NDUFS6, IFT20, FRG1, PPM1H, SLC35G2, ZNF85,
ENTPD2, FBXO38, PUS7, SLC6A20, OR1N1, AHCYL1, SH3BP1, SLCO2A1, PRPH2, PALLD, DNASE1L3, CA13, CDC73, S100A6, TRAM1, PLAA, CDKN2D, ZNG1A, GPRC5A, ARTN, COLEC10, FBLN7, CCR7, DNAJC11, CNKSR1,
OR9G4, PUS10, OR51E2, OR51C1, BTF3L4, OR10A6, HECA, RNF13, PFN2, LCE3A, MAGEF1, IL1A, TMEM97, GCFC2, POU2F2, ALKBH1, SLIRP, BICDL1, ABCA1, CFC1, PPP1R35, GPR141, APEX2, NRXN3, NAT9,
LRRC59, XKR6, RBMXL1, KYAT3, CHRDL1, CXXC5, CEP135, CBX3, HNRNPA2B1, TMEM169, ALPK3, L3MBTL1, DCUN1D1, CACNG6, MIPEP, OMG, MLXIPL, PCYT1A, SYT12, RABGEF1, GBP5, ZFP2, ACTRT2, CCDC183, STRIP1,
RHBDF2, PWWP3A, CSPG5, NLRC4, UTP14A, EXOC3, MAPK1IP1L, S100A12, TMPRSS9, F3, CYB561A3, TSPAN15, CLEC5A, TRAF6, AHRR, SAAL1, ACTR3B, PLA2G2F, RRP12, LINGO3, ADGRE1, TRIML2, GAL3ST1, SLC6A15, DGKD,
OR10H4, NDUFB4, SLC15A3, CLEC4G, EVX2, KCNA10, FZD8, EDA2R, KLF1, SASS6, TRMT13, PHOX2B, SSTR4, ZCWPW2, B3GALT4, TMEM260, SAP130, DGKI, NPFF, ZNF195, FXYD5, SNIP1, CDK7, OR10J4, FOXS1,
CD34, AGXT, GDPD5, VNN2, GDF10, DNAI3, KRTAP2-3, HCLS1, FBXO21, HTR2C, AHNAK2, CCDC32, ST20-MTHFS, ZNF358, HDHD3, ZNF329, TMEM80, SEZ6, IL3, RAB18, GPD2, KDSR, MLH1, EPM2AIP1, TMEM190,
OR4D10, NCAPG, FMNL1-AS1, ZNF729, DIO3, TPSD1, KANSL2, HIP1, ACAD9, RFX1, GPN2, SLC35G4, SLC35G5, PIK3R4, BCL9L, HEATR4, RYK, EEF2K, CRYAB, UTS2B, UBL4B, ADAT3, SCAMP4, GSTT4, SCARA3,
FAM167B, CHRFAM7A, P2RY4, SYNC, SDF2, ZNF627, PPIF, MAGEL2, MACO1, PLA1A, TNFRSF18, NFU1, SACK1E, MBD4, GPR156, ARPP19, MASP2, ENTPD5, BBOF1, PYDC2, DGCR8, IQGAP1, RALGAPA2, CNTNAP1, ELOVL1,
SLX1A, SLX1B, APPL1, NAP1L3, MYLK, ZSWIM6, RBSN, EIF2D, TMEM186, BTG2, RNF138, AP3S1, EPSTI1, ABT1, UBA3, SLC4A11, CYTH4, RWDD2B, SAT2, CA5B, ZNF431, GPCPD1, FLG2, CRTAP, FKBP8,
PDZRN4, GID4, ATPAF2, COL1A1, ECE1, PMP22, SLC22A25, PIP5K1C, CCL5, NUDT7, MARK3, MALT1, SPACA5, H2BC12, H2AC12, CALU, NPC1, MRPL49, FAU, ADH1C, MARK4, APPL2, CFAP65, SLC47A1, PRG2,
GNRH1, CPEB2, FBXL6, CKS2, CENPL, ZNF286A, RHOJ, KLRC1, XAB2, POLL, PPP4R2, RAB19, ULBP1, PTGER1, CEP76, SPDYE18, AGXT2, GGACT, SAXO6, WDR5, SLC37A3, KRT4, TRA2A, FCRL3, DCSTAMP

Link: https://ncbi.nlm.nih.gov/gene/7975
